Organism: Homo sapiens
Source: MSigDB 2026.2.Hs, Human Phenotype Ontology

Members (11):
BCOR, COG8, DACT1, EOGT, HOXA13, HOXD13, LMNA, MAP3K20, SALL1, TBX5, ZRSR2

Gene set: HP_ABNORMAL_THIRD_TOE_MORPHOLOGY
Abnormal third toe morphology. An anomaly of the third toe. [https://orcid.org/0000-0002-0736-9199]
Exact source: HP:0010320
